GeneRIF Biological Term Annotations
Organism: Homo sapiens
Source: Harmonizome
Statements describing functions of genes distilled from biomedical publications

## radiographically
Genes: CXCL10, IL12B, IL4, IL6

## flag
Genes: CACNA1G, KCNA3, KLF5, PINK1, TNF

## cimetidine
A member of the class of guanidines that consists of guanidine carrying a methyl substituent at position 1, a cyano group at position 2 and a 2-{[(5-methyl-1H-imidazol-4-yl)methyl]sulfanyl}ethyl group at position 3. It is a H2-receptor antagonist that inhibits the production of acid in stomach. (Chemical Entities of Biological Interest Ontology, CHEBI_3699)
Genes: SELE, SLC22A1, SLC22A2, SLC22A6, SLC47A1, SLC47A2

## pepstatin
A peptide that has formula C34H63N5O9. (Chemical Entities of Biological Interest Ontology, CHEBI_7989)
Genes: C5, C5AR1, CASP1, CTSD, IL1B, PSEN1

## serine298
Genes: MAP2K1, PAK2

## t0901317
Genes: APOA5, CD36, NR1H2, NR1H3, NR1I2, SREBF1

## conscious
Genes: CHRNA4, CHRNB2, GHRL, SCNN1A

## eruptions
Genes: MIR18A, NGF, VDR

## mrgx
Genes: ATP7B, BAK1, MORF4L2, MYBL2, TYMS

## borna
Genes: KPNA2, MIR122, MIR155, RAB5A

## s10a
Genes: CXCL8, EGR1, FOS

## chloroquine
An aminoquinoline that is quinoline which is substituted at position 4 by a [5-(diethylamino)pentan-2-yl]amino group at at position 7 by chlorine. It is used for the treatment of malaria, hepatic amoebiasis, lupus erythematosus, light-sensitive skin eruptions, and rheumatoid arthritis. (Chemical Entities of Biological Interest Ontology, CHEBI_3638)
Genes: ADRB3, APOE, MAPK14, TRPA1, TRPM8, TRPV1

## budd
Genes: APOA1, F5, F7, JAK2, MTHFR

## th12
Genes: CAST, IL6, NFKB1

## mirna206
Genes: ESR1, MIR206

## vanadium
Genes: GSTT1, MTHFR, NQO1, PTGS2, TF

## fibroelastosis
Genes: MYH7, NEBL

## biphenotypic
Genes: CD79A, CT45A2, KMT2A, PAX3

## s33
Genes: CHEK2, RPA1

## microtia
Underdevelopment of the external ear. (Human Phenotype Ontology, HP_0008551)
Genes: EYA1, FGF3, GSC, HOXA2, PRKRA, SIX2

## mir141ywhag
Genes: MIR141, MIR520E, RAB11A, YWHAG

## procainamide
4-Aminobenzamide substituted on the amide N by a 2-(diethylamino)ethyl group. It is a pharmaceutical antiarrhythmic agent used for the medical treatment of cardiac arrhythmias. (Chemical Entities of Biological Interest Ontology, CHEBI_8428)
Genes: GSTP1, KCNH2, WIF1, WNT1

## laminopathies
Genes: LMNA, LMNB2, PML, TMEM43

## pieces
Genes: ACHE, BCHE, ELN

## threads
Genes: BLM, ERCC6L

## sh2a
Genes: ASGR1, ASGR2

## bhmt
betaine--homocysteine S-methyltransferase. This gene encodes a cytosolic enzyme that catalyzes the conversion of betaine and homocysteine to dimethylglycine and methionine, respectively. Defects in this gene could lead to hyperhomocyst(e)inemia, but such a defect has not yet been observed. [provided by RefSeq, Jul 2008] (NCBI Entrez Gene Database, 635)
Genes: BHMT, BHMT2, MTRR

## bloodborne
Genes: ABCG2, APOL1, ERVK-7, HSPD1

## vocalization
Genes: FOXP2, MAPT

## ser8
Genes: EPM2A, NHLRC1, PPP1R3C

